Organism: Saccharomyces cerevisiae S288C
Source: Gene Ontology annotations
Aspect: molecular function
Evidence codes: IBA biological aspect of ancestor; IEA electronic annotation; IMP mutant phenotype

Genes annotated directly (1):
- NAT4 (N-terminal L-serine N(alpha)-acetyltransferase NatD): enables, IMP PMID:12915400; IEA; IBA

GO term: histone H2A acetyltransferase activity
Catalysis of the reaction: acetyl-CoA + histone H2A L-lysine = CoA + histone H2A N6-acetyl-L-lysine.
Identifier: GO:0043998
Synonyms: H2A histone acetylase activity; H2A histone acetyltransferase activity; H2A histone lysine N-acetyltransferase activity
Parent terms: is a histone acetyltransferase activity
